Organism: Homo sapiens
Source: Harmonizome dataset Pathway Commons Protein-Protein Interactions
Set type: interacting protein
Association: protein-protein associations from low-throughput or high-throughput protein-protein interaction data
Measurement: association by data aggregation

Genes (1):
CDK2

Set: APOO
apolipoprotein O. This gene is a member of the apolipoprotein family. Members of this protein family are involved in the transport and metabolism of lipids. The encoded protein associates with HDL, LDL and VLDL lipoproteins and is characterized by chondroitin-sulfate glycosylation. This protein may be involved in preventing lipid accumulation in the myocardium in obese and diabetic patients. Alternative splicing results in multiple transcript variants. Pseudogenes of this gene are found on chromosomes 3, 4, 5, 12 and 16.[provided by RefSeq, Sep 2009] (NCBI Entrez Gene Database, 79135)
Link: http://www.ncbi.nlm.nih.gov/gene/79135
